# lateral part of r9B

Organism: Mus musculus (genes given as human orthologs)
Source: Harmonizome dataset Allen Brain Atlas Adult Mouse Brain Tissue Gene Expression Profiles
Set type: tissue
Association: gene-tissue associations by differential expression of gene across tissues
Measurement: gene expression by in situ hybridization

High expression (982):
SLC22A15, MMP19, TLR5, HERC6, PKD1L3, TMEM230, ABCF2, LY75, PGP, NDUFB10, KCNA7, XIAP, CHP1, MAP1A, MEN1, KLRG2, COPG2, ATP6V0B, TTC1, ZNF707, SNAP91, DNAI7, STXBP1, PRKAB1, PHKG1,
ECSCR, DYNLT2B, TTC9, ATG14, DNMT3A, KCNA10, E4F1, GAS1, IRF9, RNF168, HMGA1, MRE11, SLC38A12, PIGX, MPHOSPH8, EIF3D, SETBP1, PSMD11, LYNX1, PPIA, TMEM140, YWHAH, AQP9, AANAT, BRAT1,
MYLK4, PRLHR, PPP2R3C, KIF26B, ATP5F1C, GPR157, NIT1, GPR108, SPRYD3, MPP1, SLC6A14, FANCA, METTL24, ZIK1, SEMA4A, ZNF502, GLT1D1, NME2, BCL2L12, UNC93A, HARS1, RGSL1, COMMD9, ARHGEF10L, ACRBP,
ANGPTL6, SLC35B4, TCP11L1, CDC42BPB, RTN2, PAQR4, TBC1D9B, C3, NAPG, LIPE, RIC8A, KCNA1, USP15, LRRN4, SDR16C5, CLCN3, PSMC6, HECTD2, SZT2, MAP4K4, CLN8, MRPL10, AGPS, CDC50A, TAS2R1,
SIT1, KDM5D, MRPS2, MTMR3, DHX37, HAPLN1, GPAT4, NFX1, LAMP1, CMAS, PYGO2, ST3GAL3, RND2, TMCO5A, VCP, HS6ST1, ATXN7L3, FOXD2, HS3ST1, HECTD1, NFE2L2, NRF1, WNT2B, SLC11A2, AGAP1,
TFRC, DHDDS, ZW10, THADA, REN, SNF8, SCG3, DPYSL2, FCAMR, MYC, ACAD9, TANGO6, VSNL1, SMIM20, MS4A6A, MMRN2, CD46, TRMT10A, PRSS42P, CBY2, PRPF8, LSP1, GDI2, LARP6, COPS9,
GPHA2, TMPRSS5, NR1D1, SURF1, EME1, UTF1, KLF1, SIPA1L2, COXFA4, CCNA1, TLR8, DENR, SIGLEC9, YRDC, ADD2, GP9, BBS7, E2F6, HAO1, KLHDC2, MRPL51, MLLT11, ASB11, TAT, TBC1D23,
TNFRSF21, ZMPSTE24, SLC16A6, MIA2, CCDC185, CXCL16, WNT10B, LMLN, CLTB, OLFM4, FBXO27, KLC1, COPS6, STAB2, ZNF275, MRPS18A, MGAT5, C2CD4A, G0S2, HSD17B7, DOCK8, MYH13, ZBTB40, OOSP2, CISD1,
MYPOP, RPL13A, CAPN3, MRAP2, SLC25A12, ABCA7, C21orf91, ZNF559-ZNF177, CRPPA, SH3BP5L, ARF4, SGCG, TOP2A, ABCD4, NUAK2, CDCA4, PLG, DTX3L, SLC12A8, VNN1, STK31, UBD, TIMM13, AURKAIP1, EPS8L3,
SPDL1, TXLNG, SLC25A3, RNF34, SLC5A6, PAK2, TIGD4, MOAP1, F11, GBA1, CADPS, GFUS, UPF3A, GABARAP, GLRX3, SCFD1, ODF2L, MRPL19, ETHE1, LIPT2, KIF1A, DKK4, CCDC43, PEX11B, EIF3F,
KLHL24, VEPH1, UAP1, DOK4, USP14, CDCP2, ABT1, FGF20, CSK, CSDE1, MAP6, FKTN, EPGN, JUND, TAP1, KRT4, WDR31, AARS1, RAN, FEZ2, NOD2, PPP1CB, OCIAD1, TMED5, SCN9A,
SLC4A8, ASB6, RARA, DPT, EIF5, MRPS18B, STMN3, TMCC2, ZBTB21, STOX1, OSTF1, SNRPB2, FLT1, DDIT4, ARHGAP35, SLC39A6, PRSS41, LRRIQ3, RAB32, OPA1, MAEA, C1QL4, PINX1, SAR1B, KIAA2013,
ATP5F1A, SYNRG, FDX1, SIAH3, HDLBP, REEP1, ARID3A, EIF4B, FAM168B, GOT2, HOXC4, AEN, POC1B, RRP12, SEPTIN14, H3C8, KPNA2, RXFP4, BRICD5, SRXN1, C16orf86, UBXN11, CFAP298, MFSD6, GJA3,
URB2, KRT73, APBB1, CLINT1, AAAS, NRCAM, KLC2, WDR70, RWDD4, ZBTB18, SELENOV, NEB, SLU7, TMEM43, TVP23A, WNT1, COQ5, IL21R, USP5, GFI1B, ABCC6, ARL5B, CPTP, ZZZ3, SNX8,
SLC15A5, THOP1, SLX4, PNPO, ZNF24, CARMIL2, SLC2A3, UBE2Q2, SPACA4, CRYGS, ITGAX, MLXIPL, KCNA3, SCARB1, KATNBL1, MRPS12, SNAPIN, SCAND1, HSCB, ETV3, OAS3, NDUFV1, ZBTB7A, CYP2R1, IQSEC1,
GGT6, TARS1, PAQR7, ABTB2, ETNK1, TRIM35, SRP14, ANO9, MMP15, EVA1A, SCAMP3, S100A4, ZSWIM9, APP, GSDMD, ENOX2, MAP7D1, SLC6A15, NAIF1, PDE8A, ANKRD33, DOP1B, RSPO3, GMFB, UQCRFS1,
SIAH2, SPDYA, PEBP4, FOLR2, MMEL1, TCIM, MOS, PARP16, RAB11FIP5, SEC31A, B4GALNT2, QRICH2, CANT1, GPN3, TRAPPC4, BICDL1, SLC7A1, SULT4A1, KIAA1614, PRRX2, LMNB1, TIPRL, RHOV, SLC9A8, MARF1,
ARL4C, TNFRSF11B, NKIRAS2, TEK, ADM, NFAM1, STPG3, CR1L, UBA3, DEPTOR, TXNRD3, SEZ6L2, OAZ1, ZNF771, KANSL2, FES, ZNF408, TLR7, CER1, ANXA4, CCNE2, HLCS, PIGK, PPM1K, UGP2,
MEA1, IL12RB1, ASB5, COQ3, PTPN18, PAPLN, GRIPAP1, PFDN2, ZYX, C16orf54, COX10, NRG4, KRT28, TRAF7, ULK1, DNAJC6, RUSF1, DTX3, OR52L1, TULP1, ZNF2, IDNK, TYW2, RNF208, PPP1R14D,
FRMD5, CLTA, GPCPD1, FAM163A, CEP170B, MYB, PNLIPRP1, DNAJB4, SLC35F6, STX19, TRIM16, ST8SIA4, LOC100505478, ERAS, CBX8, SHOC2, TMUB2, LMO2, C10orf71, TFDP2, METTL14, MYO1F, TSC22D1, BCL6B, FAM120B,
GFAP, ZNF446, PNKD, PLEKHS1, RCC1L, TMEM267, C1QBP, SOCS5, TRMT11, DCUN1D3, C5orf63, EEA1, APBA1, BMP5, SNURF, AMFR, DIPK1A, HADHA, FBXW2, ADAMTS3, SRMS, SART3, COPS3, CNTNAP4, SMIM12,
SHQ1, ODAD3, PLEKHB2, BBS2, TDP2, TSC22D4, ARHGDIG, SLC38A1, TBX15, AIRE, RANBP17, TMEM139, CRISPLD2, COL2A1, LVRN, C4orf50, TAS2R16, ADCY10, RSAD2, TMEM258, FREM2, SHH, SLC25A11, SPOCK2, NEU2,
NOL7, PDK3, MOB3C, SCNM1, GNAT3, TTLL12, CRLF2, PPARG, LOC101928220, TNNI3, IFT22, PSMB7, KHK, RPAP1, TUBB4A, MAP3K20, STAMBPL1, HOXA9, UFSP2, CTSW, MORF4L1, SLC38A4, PCYT1B, SEC16B, IRAK1,
DDR1, STN1, G6PD, ZFP69, HDAC3, MIMS1, AMN, CDC20, LAMA1, MCC, IARS2, ZBP1, ALS2CL, FASN, DDI2, PCDHA12, NR1H3, EIF1B, IKBKB, EHMT1, SRGAP3, GALNT12, CYP1B1, KLHDC10, TCF20,
FADS3, IL31RA, CPLANE2, HGH1, DEXI, MRPL47, GJD2, RIN2, TSC22D2, SLC10A5, JAK3, RERE, DPP9, REEP6, ATG3, TMEM65, BACE2, VPS4A, SLC2A6, UROD, PIKFYVE, CPLX1, PLCD1, ARHGEF1, SPNS3,
KCNK10, TMEM273, BCL7B, CYBC1, SLC25A22, PADI2, DHRS7, ADRM1, APOBR, LATS1, ISG15, RGS19, PBRM1, TEAD1, TADA3, TLK2, TPI1, MROH6, IRX2, SLC9A6, OTOG, RARRES1, BPIFA3, PDE6C, CCDC83,
FBRS, DHRS1, ARHGAP22, PLK3, RGS6, FASTK, GPX7, STIL, CLHC1, CBX2, BECN1, CDYL2, GDAP2, HYPK, CCT8, RASSF5, CD302, KRT12, MCU, DLX5, COMMD8, PFKM, ARF5, CARHSP1, REC8,
VTA1, UFC1, TMT1A, ZNF511, SAXO4, PGAP4, RBM38, APAF1, FAM169A, CYP26B1, MSX2, TMEM117, NFXL1, RSRC1, SCN4A, PPIH, LCMT2, ARAP3, ATP4A, WDR7, ASPN, NEFH, PAK4, KREMEN2, AHNAK2,
DCN, MYBL2, ACR, TMEM231, KLHL27, GALNT4, LRG1, CPNE8, LAMTOR2, NAE1, JUN, KGD4, PLAAT3, CENPK, MGARP, AZIN2, PRKD1, ZNF654, AXIN1, MYORG, OR52J3, TAAR2, SNX17, EPB41L1, SCPEP1,
TMED6, CMTM3, RBKS, SERPINA3, ADGRE1, C1QTNF5, DBT, CRYGB, ELOF1, ZNF519, SECISBP2, ARL6IP6, DAP3, MS4A1, PHOSPHO1, CRADD, GRM8, RUBCNL, BTD, PRKCZ, ALG5, ARL14, CALML5, ATRX, RAI1,
NDST4, CXCL3, PTPRT, MGME1, FANCE, B4GALNT3, C12orf43, GHSR, TAF1B, STAT2, VPS35L, PSMD6, EFTUD2, ZP2, DCAF8, SUDS3, MTERF3, KANK1, EEF2, TGFB3, KDM2B, COIL, SMURF1, TMED4, LOC100132146,
WNT4, EIF5A2, STAP1, NDUFAF5, TRIOBP, NUAK1, PAQR3, CAPN1, TBC1D5, MSGN1, MTDH, KCNC3, CCDC13, FAM90A1, AGTR1, IDH3G, KAT5, IMMP2L, SDHD, PPP2R5B, TLR2, ABCC2, LETM1, DRAXIN, MGST3,
EIF2S2, AGFG2, TULP4, UTP6, SMYD4, PRR32, SPATA20, EIF4ENIF1, CMPK2, ERBIN, CFAP221, DUS1L, LIMS1, DHX9, HNF4A, SLC4A9, GEMIN5, MRPS35, C12orf60, P2RX3, RTL8C, ZBTB7C, SFR1, TPRKB, SH3BGRL2,
ESF1, ITGB1BP2, NTF4, JAML, OR13G1, C8orf33, MIF, SUMO1, COX16, LHX4, CREB3L3, DNLZ, ZFAND2B, SHOC1, ANKRD46, PTPN22, SLC38A2, NAALADL1, DTNBP1, SLC12A3, HEMK2, TIRAP, FNDC11, ENO1, PSMD4,
ADCY7, FBXO46, SLC7A6, TRIM2, MC3R, PTBP3, IL21, AASS, RBIS, ATP6V1E1, ATP6AP2, PAX9, ENTR1, MYO1G, CIDEB, HMGXB3, DMWD, FAM170B, MBNL3, MTIF3, MAP4K5, HPS3, ING1, SLC5A1, SDR39U1,
DBNL, TEX46, CENPF, MTF1, PANX2, ATXN10, CPN1, MAP2K2, GRIN3B, MOSPD3, PI15, RP1, PHKG2, CD22, SRP54, AMPD1, SRPRB, BCL9L, TWNK, PRSS56, MSH2, ILRUN, TFAP2A, TMEM80, APOBEC4,
LRRC71, DDX60, PSMD13, PLK1, SYN3, GBE1, WNT8B, SELENOO, ANO4, DPYSL4, PRDX5, SLC25A39, BRS3, MAPRE3, GPR18, CASP8AP2, DIP2B, NOL3, ATOSB, CEP164, FRMPD1, GRAMD2A, TCF25, BPIFA1, CHRNA10,
HOXB5, ZBTB24, LRRC14, CCR6, CNTN2, IKZF1, RAB6B, PKIG, TSFM, CDS2, TMEM252, STX12, NUCB1, WDR5B, FXYD3, ANKLE1, KCTD19, OAS1, NAA15, PPP2R1A, CIDEA, IL7, TRIM72, TESK1, GADD45GIP1,
NPVF, HLX, DNAAF5, ABHD14A, PPM1G, PTK7, PHF20, APLP1, FAM111A, ESS2, ZNF48, LRP11, ASPG, SI, YWHAB, S100A5, ZNF839, JAG2, CHPF, COL14A1, ZC3HC1, SUPT3H, GREB1, NDUFA2, SAT2,
ADAMTS17, DMP1, EXO5, ERI2, ASAH1, MIA3, ST3GAL1

Low expression (607):
GLG1 MMP14 LNX2 PCDHGA8 RIC1 PPFIBP1 TRIM45 GRTP1 CHD3 NOX4 NAGPA REC114 RNF135 CHRAC1 RELL1 KDM3A DHRS7B ZBTB22 ENAM COMMD7 ACAD10 H2BC17 MND1 PSD2 SIX5
NOS2 DSG1 NOP2 MMP28 ATF7IP APH1B ALDH6A1 EFNB1 LRPAP1 STAT6 UBAP2 SIRAL2 LRP1 CILK1 MAD2L1BP C5orf46 SACK1C SSRP1 LSR SLC6A1 SRSF10 SPATS2 DMRTB1 ARHGEF5 RTL6
SERPINB4 TLL1 TDRD5 GABRA1 CSNK2A1 SOX18 FGF7 FBXL7 INHA RCN3 CLPS TMEM245 KCTD11 METTL25B DNAJC4 CDPF1 SLC46A3 ARHGEF6 RSBN1 FAM110C MXD4 SORCS3 GDPD4 TMEM47 SDC2
KRT5 PLEKHG6 DGKA KAT2A WNT3A H2BC18 MFAP3 CNOT9 MAST3 POLR2K OCEL1 MACROH2A1 GNL2 SLMAP CDC42SE1 ELMO2 TEX9 IFITM3 TMEM120A SLC1A5 SYBU OR10W1 TJP2 YY1 VTN
TMEM82 ADORA2B SASH3 API5 RASSF10 EXOSC10 DZIP3 MFSD2A EPS8L2 CES3 ITPRIPL2 SLC16A13 SPMAP1 FNDC8 ADNP2 SPATA2 RPP25L MLLT3 THBS2 GPRC5C OTOP1 NPHS2 RNF141 WHR1 TRIM6
TBC1D20 ST8SIA6 TDP1 EIF3C RTN4 RNASE1 LOXL3 OR9A2 SOX9 ALKBH4 SDHC PTPN6 ARID4A SLITRK5 SLC25A23 MARCHF7 KCNJ9 ARIH2 ERLEC1 VPS52 KPTN EPHA10 SLC71A2 UBL4B ITGB8
TEX56P CDT1 TFCP2L1 WNT2 FAM220A RAC2 TAFA3 DDX41 BCLAF1 OR2T1 CCDC125 CDK17 ACVRL1 TSKU KDM5B SYDE2 CBX7 ZFP57 LACC1 TMED7 TACC3 IL38 PPARA LTBP4 RBM45
EEF1G MSR1 MICOS13 YTHDF3 ZNF43 PIM1 GAMT RLN1 ARHGAP28 ZNF250 JAZF1 PLA2G2F PRPF6 GPR50 SYNE2 SETDB1 SMARCD1 ECT2 MESP1 CA5A THAP2 AKAP8L SPG21 CDCA3 KRT79
USP4 PLD4 MTARC1 ALCAM GPX8 PCDHGC3 ZNF334 LRRTM1 CEMIP ATN1 DERL2 H2AC4 BCL7A ZNF12 ARSI NEURL3 IQCE FOXC1 GUCY2C F2RL1 PDE4DIP GRID2 NAGLU NWD1 SETD4
CAPN6 DGKZ INO80 DDAH1 P3H3 EXT2 SMAP1 NDEL1 ANTXR2 PRRG3 PTPMT1 NR2F1 GALNT5 RASGRP4 CECR2 A3GALT2 POFUT3 PIK3R2 NIBAN2 PAPOLG CD300E LARGE2 RNASEL ITGB7 AGR3
DHX16 PSMD14 KCTD12 SPIRE1 FKBP10 HEPHL1 NUP107 TRAIP CDC23 ADGRL3 ALG3 DCLRE1A APBA3 AMOTL2 DLG5 VPS9D1 SLC6A20 AP1M2 NHLH2 VAMP7 ARL13A RBPMS PCNX1 HNRNPL PIGL
SOX8 TREM2 MOXD1 KAT14 FPR2 FAM20B POMGNT1 DYNLT3 HIGD1B ANKRD42 CLP1 IL1RAP TMEM108 KIF27 KRI1 MIF4GD ALDH4A1 DCBLD2 CABIN1 IFIT2 SPON1 CD47 TUBGCP5 C1orf54 LHPP
AGXT OLFML3 AZI2 CSMD1 PSMG3 MYCL P4HB CAVIN3 NADSYN1 MTMR1 SLC16A11 RGS13 RBM10 H2AC25 GAL3ST2 SLC17A9 STXBP4 CASQ2 RARS2 NME7 ST14 RNASE12 IL17RE PRDM16 MBIP
ACAD8 CTDSP2 LZTR1 CLIC1 MAP10 FLJ22184 IFITM5 NXPE4 EFNA1 TRAT1 LPL DIO2 ASGR2 ALAS1 CTSF PPAT SIX3 ELAPOR1 ATP6V0D1 TSNAX ADIPOQ TIAL1 C5AR2 ARK2N RPGR
COX7A2 BBS9 OTUB2 TMEM202 ABHD16B WFIKKN2 MAT2B IGF2 CTC1 RPL22 LYSMD4 RPE ST18 EMSY SYT5 ASRGL1 WTIP IL20RB FUCA1 NTSR2 PRRT4 NCOA1 HSPG2 HMGN1 EID1
CKAP2 UBP1 FOXO3 RGS12 ANO1 LONRF3 EFCAB9 ORAI3 ESAM PPA2 FYN RP1L1 GJC1 ARSB ATP13A1 SDCCAG8 ELK4 PCED1B SDHAF3 PUM2 C18orf54 UQCC2 DNMT1 C10orf53 GRK6
POU2F2 CASP7 RPL31 CDK5R2 MPV17L2 CDH12 TMEM106B ZNF280D ABHD13 HACL2 WASHC3 KLHDC3 S1PR3 GRIN2C CIRSR TMEM222 KLK5 CCDC116 ASPSCR1 PTGIS CTNNA1 NOTO CD9 HNRNPH1 LRATD2
BANP TOGARAM2 CLEC11A DYNC1LI1 FZD4 CDC42EP1 SPATS2L GPR3 CLNK DGKH DCAF13 UGT2A1 DRD1 DNAJC19 CYP7B1 MMP10 FLAD1 MRPS16 TSPYL1 WDR83 MED25 BGN CUL2 HPDL RHBDD1
ZNF644 MAU2 PABPN1 HSD17B4 HSD11B1 FAM32A SLC38A10 ADAP2 CYBA COMMD3 EPYC SUMO2 CKAP4 ZNF205 CEP128 MED28 SPEF1 USP24 PTHLH HM13 METAP2 CHPF2 H2BC4 ACADVL RRS1
DUS3L FLCN ANAPC4 EPN2 AGBL3 OAF TBKBP1 PARP6 SLC7A7 VGLL2 TOM1 PDZRN4 EFCAB5 C1QTNF4 FCSK EHHADH TMEM164 TRMT2A DDX31 RARG OTUD4 SLC13A5 ANKRD23 KCNG2 FUBP1
SLC35G6 MRTO4 KLF5 KCNN4 SLC27A1 ARGLU1 HNRNPH3 CDC27 RDH5 TYROBP FAM107A KIRREL3 ZNF397 FBXO4 RSPH14 GJB2 SIKE1 THOC2 IFT38 SNAI1 B3GAT1 DSN1 UNC13B NPEPPS LCN2
ROM1 EIF2B1 RPA2 NUCKS1 YME1L1 TGFB2 C1QC TTC23L TRAM1 C7 AK2 METTL16 AGPAT5 FBLN2 AATF OXCT1 DPY19L3 KCNF1 WFS1 PLAGL1 MRPL27 THOC1 RCBTB1 AMIGO3 SNX2
MAFF MEGF6 LRWD1 NAB1 FLI1 PRKG1 PTBP1 SFRP5 DDX5 CNOT7 PIK3R1 MAF1 PGPEP1 EMP2 NUDT11 NPTX2 PALLD CRYBG2 ELP6 HCFC2 SH2B1 P4HA1 GPRC6A BPIFA2 TAFA2
PDE5A OSBPL2 CUL1 MLLT1 ZNF239 PABIR1 UBE2H SELENON SLC22A1 LAPTM5 RHPN1 SNRNP200 ZNF664 WNT5B GHDC NLGN3 CNTROB PCDHGA1 TRIP11 EIF4EBP1 AK1 GRK3 ECRG4 OPN1LW WIPI2
IFFO2 ITPA FAM133B TBC1D8 PCK1 ARCN1 CD44
